# DNA-binding transcription factor binding

Organism: Macaca mulatta
Source: Gene Ontology annotations
Aspect: molecular function
Evidence codes: IBA biological aspect of ancestor; IEA electronic annotation; ISS sequence or structural similarity

Binding to a DNA-binding transcription factor, a protein that interacts with a specific DNA sequence (sometimes referred to as a motif) within the regulatory region of a gene to modulate transcription.

Genes annotated directly (4):
- CTBP1 (C-terminal binding protein 1): enables, IBA; IEA
- CTBP2 (C-terminal binding protein 2): enables, IBA
- EIF4E (eukaryotic translation initiation factor 4E): enables, IEA; ISS
- NLRP3 (NLR family pyrin domain containing 3): enables, IBA; ISS

Genes annotated directly: enables, IEA (131):
A0A1D5Q2R6, ASCL5, ATOH8, BCL2, BCL3, BCL6, BCOR, BMAL1, CARM1, CBX5, CCNT1, CEBPG, CENPF, CGGBP1, CHD4, CREBBP, CRY1, CTNNB1, CXXC5, DAZAP2, DDX20, DGKQ, DHX33, E2F1, EBF4,
EP300, FLNA, FOXC1, FOXH1, FOXO4, GATA6, GMNN, GRHL1, GRHL2, GTF2B, HCFC1, HDAC1, HDAC4, HDAC5, HDAC7, HDAC9, HHEX, HMGB2, HOXA7, HOXC13, INTS13, KAT2A, KAT2B, KAT5, KAT6A,
KDM1A, LDB1, LMO4, LYAR, MAPK3, MAVS, MAX, MDFIC, MED1, MEF2A, MEF2C, MEF2D, METTL23, MLXIPL, MYC, MYOCD, NAAA, NBN, NEK6, NFIA, NFYB, NKX3-1, NLK, NOC2L, NPM1,
NUCKS1, PARK7, PASD1, PBX1, PBX2, PBXIP1, PER1, PIAS1, PPP1R13L, PRDM16, PRDM5, PSMC5, PURB, RB1, RBPJ, RELA, RPS3, RUNX1T1, SATB1, SDR16C5, SIRT1, SIRT2, SKI, SMAD2, SMAD3,
SMARCD3, SOST, SOX8, SPI1, SRF, SRI, SRY, STAT3, STAT5A, SUFU, TAF12, TAF7, TBP, TBX2, TCF12, TCF3, TFDP1, TFDP3, TLE1, TP73, TRIM6, TXLNG, VHL, YAP1, YWHAZ,
YY1, ZBTB17, ZBTB49, ZBTB7A, ZNF516, ZNF653

Further genes annotated to more specific terms (250):
SMARCA4, PRKCB, POU1F1, EPAS1, TADA3, GSK3B, CRTC1, LATS1, RNF6, CITED2, HEY2, TP53, DMAP1, MED13, NOTCH2, KLF4, HCLS1, STING1, RAD23B, MED30, HES1, ANK3, GTF2A2, KEAP1, UHRF2,
SCX, PITX1, TBXT, COMMD7, STRN, DCAF1, PIAS2, NSD1, TCF15, ANKRD2, AKAP8, NCOA2, MAD2L2, SP3, TAF4B, TBK1, CREB1, SIN3A, THRAP3, PSMD10, FAF1, CALR, PPARA, MED4, TAF6,
RNF25, STK4, MTDH, LCOR, EGR2, BBS4, DACT1, ACTB, JUP, HAND1, SNW1, SETD6, TRIP4, NKX2-1, NCOA7, NKX2-5, PADI2, VDR, CRY2, RARG, HEY1, ACTN4, JUN, MMS19, ANXA4,
STAT5B, NIF3L1, HDAC3, HNF4A, HDAC2, DDIT3, LOC700564, PARP9, PROX1, KDM5D, FOXP1, RBBP8, CD34, BBS2, KAT8, DLL1, TACC1, GFI1B, DNAJA1, PARP1, WWP2, PPARGC1A, FIGLA, REST, TP53BP1,
NFE2L2, E4F1, MIXL1, SIK1, AIP, TP53BP2, NCOA6, FOS, WIPI1, PAGR1, GSC, CCDC62, ZFPM1, SRARP, DDX54, ASCL1, BRD8, TAF10, POU4F1, PKN1, ARID5A, SMARCB1, GATA1, TAF11, ANKRD42,
TBX5, DNAAF4, GABARAPL1, NCOR1, BCL10, MED12, DHX9, ZNF366, TOB2, FBP1, MTA1, MTA2, PDCD11, PRKDC, TBX3, TNKS2, MYOD1, WBP2, TCF23, TRIM68, IFI27, UBXN7, TMF1, NR1I2, MKKS,
NHLH2, TEAD3, FOXP3, NR0B2, HIPK2, NCOA3, CDK5RAP3, TRIB1, RNF14, GTF2A1, LEF1, SLC30A9, CTDP1, TRIM24, CRX, NCAPG2, ATF2, BBS7, LHX3, PTPRT, PPARGC1B, IKZF4, COMMD6, ATF4, LMO2,
TAL1, GATA3, TACC2, HES6, GATA2, NR4A2, BUD31, SOX17, GBX2, TGFB1I1, ARNT2, ARID1A, CNOT1, GTF2H1, TRIB2, NEUROD1, NR1H4, NRIP1, TAF1, AR, TAF4, PITX2, TTC8, MED16, ISL1,
NCOA1, CRTC2, SETD3, MAP3K10, HIF1AN, ETS1, NR0B1, ESR1, RBX1, ID2, ZFPM2, ASCL2, BCAS3, DDX5, KDM3A, TCF21, ID3, PRMT2, KDM4C, BBS10, HIF1A, SMARCE1, BRMS1, NFKBIA, PRRX1,
ETS2, TBX20, PSMA6, SPEN, DUSP26, TCF7L2, ARNT, MED25, DNMT3A, HSPB1, RXRA, HAND2, AHR, TBX6, GTF2I, ZBTB8A, HIRA, LRIF1, USF1, DTX3L, MLX, CRTC3, ANKRD1, GATA4, BHLHE41

Identifier: GO:0140297
Parent terms: is a transcription factor binding
Child terms with annotated genes: cAMP response element binding protein binding (7); bHLH transcription factor binding (23); RNA polymerase II-specific DNA-binding transcription factor binding (279)
